Set: telomeres telomerase cellular aging and immortality
Species: Homo sapiens
Database: Harmonizome dataset Biocarta Pathways
Set type: pathway
Association: protein-pathway associations from curated pathways
Measurement: association by literature curation

Genes (15):
- AKT1 (AKT serine/threonine kinase 1)
- BCL2 (BCL2 apoptosis regulator)
- KRAS (KRas proto-oncogene, GTPase)
- MYC (MYC proto-oncogene, bHLH transcription factor)
- POLR2A (RNA polymerase II subunit A)
- PPP2R5D (protein phosphatase 2 regulatory subunit B'delta)
- PRKCA (protein kinase C alpha)
- RB1 (RB transcriptional corepressor 1)
- TEP1 (telomerase associated protein 1)
- TERF1 (telomeric repeat binding factor 1)
- TERT (telomerase reverse transcriptase)
- TNKS (tankyrase)
- TP53 (tumor protein p53)
- XRCC5 (X-ray repair cross complementing 5)
- XRCC6 (X-ray repair cross complementing 6)
